Organism: Homo sapiens
Source: DSigDB
Evidence: ChEMBL activity

Targets (4):
- BLM (BLM RecQ like helicase): Potency 31622.8 nM
- KAT2A (lysine acetyltransferase 2A): Potency 12589.3 nM
- NR1H4 (nuclear receptor subfamily 1 group H member 4)
- RECQL (RecQ like helicase): Potency 31622.8 nM

Compound: GW 4064
